Organism: Homo sapiens
Source: Harmonizome dataset GeneRIF Biological Term Annotations
Set type: biological term
Association: gene-biological term associations from literature-supported statements describing functions of genes
Measurement: association by literature curation

Genes (171):
ACKR3, ADRB2, AKT1, APEX1, APP, ATF2, BAX, BCL2, BCL2L11, BIN1, BMP4, BMP6, BRAF, CAT, CCL2, CCN3, CCND1, CD44, CDH1, CDH3, CDKN1B, CDKN1C, CDKN2A, CIITA, COL17A1,
CRH, CXCL12, CXCL8, CXCR4, DCT, DEFB103B, DICER1, DKK1, EDN1, EGF, EGFR, EPO, ERCC3, FBXO11, FCGRT, FCRLA, FGF2, FGF7, FOLR1, FOXN1, GCHFR, GNAQ, GPNMB, GRM1, GSK3B,
GSTM1, GSTP1, GSTT1, H2AX, HAVCR2, HIF1A, HLA-E, HMOX1, HNF1A, HOXB7, HPGD, HPS5, HPSE, HSPA4, HSPB1, HSPBP1, ICAM1, ID1, IDH1, IFNB1, IGFBP7, IL17A, IL18, IL6, ITGA5,
ITGA6, ITGB1, JUN, KCNE1, KIF13A, KIT, KITLG, LAMA1, LGALS1, LUM, MAP2K1, MAP2K6, MAPK1, MAPK14, MAPK3, MAPK8, MBTPS1, MC1R, MCAM, MCM2, MIA, MIR196A1, MIR196A2, MIR211, MIR330,
MITF, MLPH, MMP13, MMP2, MMP9, MSH2, MSRA, MSRB2, MX1, MYO5A, NF1, NFE2L2, NFKB1, NOS2, NOTCH1, NR1H2, NR1H3, NRAS, NRG1, PANX1, PARP1, PAX3, PCBD1, PDCD6, PIK3CA,
POMC, PPARA, PPARG, PRKACA, PRKCB, PRKCI, PRKCZ, PTEN, PTGDS, PTGFR, PTGS1, PTGS2, RAB27A, RAB3A, RAF1, RASSF1, RB1, S100A10, SASH1, SEMA7A, SHBG, SLC18A3, SLC24A5, SMARCA1, SNAI2,
SOX10, SOX2, ST8SIA1, STAT1, STMN1, SYT14P1, TGFB1, TLR2, TLR3, TLR4, TLR7, TLR9, TNF, TP53, TRPA1, TRPM1, TRPV1, TUBB3, TYR, TYRP1, WIF1

Gene set: melanocytes
